# SKNBE2

Organism: Homo sapiens
Source: Harmonizome dataset CCLE Cell Line Gene Expression Profiles
Set type: cell line
Association: gene-cell line associations by differential expression of gene across cell lines
Measurement: gene expression by microarray

The SK-N-BE(2) neuroblastoma cell line was established in November of 1972 from a bone marrow biopsy taken from child with disseminated neuroblastoma after repeated courses of chemotherapy and radiotherapy. (BRENDA Tissue and Enzyme Source Ontology, BTO_0002696)

High expression (496):
POPDC2, P2RX3, TRIM67, NHEG1, RTL5, NPY2R, PHYHIPL, TMEM108, CEP44, FAM124A, RIPPLY2, ASTN2, DGKI, LDAH, ARHGDIG, MYCNOS, NFATC4, SNAP91, MYCN, LDHAL6A, SLC6A2, FEV, NBEA, BMPR1B, C1orf21,
HDX, MAB21L1, GPR19, PCDHB9, NEK1, HAND2, ESRRG, LOC401176, OPRM1, KCNV2, ADAM22, RIMS4, EML5, RBM20, RBFOX2, MEX3A, CEP68, DACT3, SHC3, STOX2, FBXO8, SRSF7, FABP6, PTPRR, APLNR,
DCX, HAND2-AS1, ZNF195, UNC5B, TEX13B, PCDHB4, RALGDS, MARCHF11, CEBPZ, HMBOX1, KCNJ8, SLC10A4, SCN3B, TRIM46, ZNF667, GAL3ST3, TTC8, PPEF1, PRPH, SCRT1, DOK4, OPRD1, WARS2, TRMT61B, PAQR8,
ZSCAN12, THSD7A, VIP, STMN2, ACBD6, RGS5, KLHL5, FAM167A, FAM163A, LUC7L, SRSF12, PPP1R13B, MTR, NSG1, KIF21A, ADGRB3, CNTFR, ZNF618, PHOX2A, GPR50, TLX2, NMNAT2, LRRTM2, C7, INSM2,
TH, FIMP1, RD3, GUCY1A1, ENDOG, PCDHB16, IGSF9B, ISLR2, COLEC11, HOXC4, LOC400692, LRBA, LOC100379224, DNAJB5, IL11RA, NRAS, DCHS1, GAP43, MEIS2, DPYSL4, LRRN3, RNF150, ENOX1, PRRT2, ZNF512,
NPY, TBX20, ELAVL3, LRRTM1, KCTD12, TOMM20, FAM13C, OPN1SW, TFAP2B, LAMP5, RPS6KA6, XPR1, ADAMTS19, APBA2, NTRK1, PDIA2, MAB21L2, TBX22, TMEM204, C11orf96, CRYGD, CAMK4, KIDINS220, WIZ, KLHL13,
LOC100506258, USPL1, RNASEH1, CDH24, HS3ST2, SHF, HAPLN2, UNC5C, CSRNP3, ZSCAN2, PRR3, KCNG1, LGR5, KCNIP4, CNTN4, HAND1, UTP25, AACSP1, GDAP1L1, SOX12, FKBP7, TRIM24, B4GALNT4, ZNF462, PLCD4,
ARL6, PLPPR5, TMOD2, ADAMTS17, ELAVL4, RAB39A, UNC79, ZNF638, CPLX1, TVP23A, KBTBD6, APC, PDE2A, CAMKV, GATA3, TTL, FAM110D, ADGRL1, NAALAD2, FAXC, GTF3C2, NLGN4Y, LIX1, TWIST1, ZAR1,
TMEM145, ZNF135, SUPT7L, GALNT13, LOC90834, TTC9B, MTCL3, SPAG9, JPH4, TIMM13, RPH3A, PRR16, LINC00574, CLVS2, FRMD3, NTSR2, PUS3, GPAM, PCBP3, RLIG1, KIF26A, CCDC136, SOX11, CORIN, POPDC1-AS1,
ATP1A3, THUMPD2, TENM4, TMEM169, ZNF555, SYN2, KIF3C, GRIA2, IL5, WASF1, PLXNA4, RNF112, TDRD1, ATRNL1, TPTE2P6, SMAD9, LOC100128239, ATXN10, TRAPPC12, LOC100506354, XRCC2, HS3ST5, ST3GAL6, TTC28, PALM2AKAP2,
ZNF74, MYT1L, CHRM2, NRXN2, PURG, ACTR3B, KCNC1, GAL, ZNF536, MACROH2A2, THADA, CHST8, SEPHS1, TTBK1, SYNPO2, TUBB2B, CRMP1, RPS23, TET1, ZNF248, TMEM35A, KLHL20, PRCC, GUCA1A, STMN4,
MASTL, RTN1, IFTAP, PRIMA1, MAP3K1, AADAT, DPF1, SHD, PACRGL, GRK3, KIAA1549, CUX2, SLC4A8, ADGRA3, THRA, TTTY15, GARNL3, NEFM, WDR86, COL6A6, GNG3, GFRA2, PHOX2B, BIRC6, SLITRK6,
NUDT11, SCARF2, ENPP2, LINGO2, RBFOX3, TMOD1, ST8SIA2, ZBED5, ISOC1, LOC100505938, WDR35, CCDC177, PTN, NNAT, ADCYAP1R1, RPL23AP32, VAX2, PIN1P1, LOC285692, IFNA8, PDZD9, FREM1, UNK, ZNF300, RNF111,
DDX1, SAP30, CNRIP1, FAM222A, KCNH2, ATCAY, RSPRY1, SIRT4, PTGER2, GOLGA7, NLRP9, GUCY1B1, ICA1, PCDHAC2, ARK2C, RAB3C, SCGB3A2, HNRNPLL, NRSN1, ACSBG2, ZNF660, GSTA4, DPT, TRPM3, HMGCLL1,
ADAM23, SEMA6D, PCDHGC3, ZNF627, PCDHAC1, HPCAL4, MATCAP1, KIF25-AS1, PCDH17, CHGA, PHKG1, FLAD1, SHANK1, TRAM1L1, SIX3, CRACD, ZFTA, HRH3, TRIO, ALK, BOD1, RASL10B, ZNF250, GABRB3, LOC441025,
ST6GAL2, PROX1, DBIL5P2, KLHL25, ZNF280D, LINGO1, SH3PXD2A, DDX17, ZMIZ1, GTPBP8, LRRC7, SFRP1, ZNF711, LOC283731, VASH2, KCNK9, PFKM, EPHA6, ADGRA2, UBE2T, TRIM13, ANKRD44, METTL9, ZNF562, ROR2,
GRID1, BOLA3-DT, CACNA2D2, PDZD4, CDON, DNM3OS, RBMS3, ZNF528, NUP35, BOC, GLT1D1, SNRPE, NETO2, SCGN, EMILIN1, RBMX, NSG2, ZNF566, CSNK1E, LOC100506675, LRRC49, DYRK2, PAQR6, EXOC4, VGF,
SCG3, AQP10, FRZB, CYGB, MIR4453HG, CENPO, FRS3, RADIL, ZFP1, LOC100505918, DGUOK, LANCL1, PCDHB10, ANP32A, GALNT14, SNAI1, TCEAL7, URB2, TSHZ3, ARC, POC5, MLLT11, PWWP2A, MAP2, AGPAT5,
HNRNPH3, HHAT, PPRC1, GNG2, VPS26B, ZNF84, FXYD6, ST13, KCNK10, EXO1, CUEDC2, INA, TASOR2, CPLX3, LOC100506172, MATR3, ARID2, ZNF669, HNRNPA0, GRIK2, FAM43B, CCNB1IP1, CNTN1, MAPK8IP1, NXPH1,
PCDHA9, GRIA4, FGFBP3, UNC5A, SLC6A15, FRMD4B, MEGF11, CENPF, PPY2P, NRG2, FKBP1A, TDRD3, SLIT3, GNAO1, H4C6, CADPS, SNRNP35, CENPBD1P, OSGEPL1, CHD9, DDX25

Low expression (398):
TXNDC11, CMPK1, IRF3, CC2D1B, EFCAB14, STXBP3, IFT20, PLEKHF2, TMED5, SS18, PTBP3, ACADVL, NPC2, LHX5, FLII, MED18, FLCN, TXNDC12, CASP6, WASF2, DHRS1, HMGCL, HLCS, GUCD1, ARPC1B,
FYCO1, ODAD1, NPC1, RGS9BP, PTPN23, MED8, YIPF1, LRRC42, MSLN, FBXO27, TGFB1, CAP1, MAD2L2, MTF1, TMEM179B, TPRG1L, STX4, GPBP1L1, PRKCD, IQGAP1, SPPL2A, MTM1, NGLY1, PHLPP1, GFPT1,
PIGL, RRM2B, USP53, FAAP24, TMEM50A, HCG26, TAF12, SCP2, CPTP, SIPA1, TRAM1, CEP170B, EFHD2, MOV10, BEND7, CHMP2B, NAPG, SLC9A1, SELENOT, CD164, FOXH1, FRMD8, STAT2, CMTM6, MAGT1,
MAFK, FDXR, TRIM25, EDEM1, SLC35A2, SIRT7, NCBP3, PEF1, SRR, ELOVL1, AK2, ZCCHC2, LRRC70, CTNNA3, RIGI, PPP2R5A, RIOK3, AMFR, KIAA0319L, NEUROD4, LOC401052, SLC30A7, SDF2, CMC1, NPHS2,
GDAP2, LOC440028, FER1L5, DNAJC16, MTMR9LP, STX8, PIGV, SH3GLB1, ISG15, ATP13A2, PPCS, PARP14, EGLN1, DNAAF8, FAM199X, KIF1C, ESYT2, BCL10, MIEF2, LOC100506272, PCGF5, SH3TC2, DHDDS, PSME1, BCAP29,
CASP8, GCLM, SLC66A3, PRDM9, SKA1, CAMK2A, PFKL, M6PR, DR1, NCEH1, TMEM234, APEH, UBE4B, LOC100506860, LOC339874, RER1, CDYL, SH3BGRL3, CPD, HMGCS2, EMC1, HIPK3, MCFD2, RNF181, BPIFB2,
TMEM217, SMCR8, ATG2A, SFMBT1, ABHD3, TMEM53, LEPROT, ABHD15, PALS1, LMAN1, TM2D1, DRAM1, NUDT9P1, PSMD11, FLJ40288, SPAG1, LOC286190, DENND1B, KRT13, TRNAU1AP, NBEAL1, TSKS, TMBIM6, MYC, TAAR3P,
IFT25, CSNK1A1P1, FAM111A, UNC119, GGTLC1, RRAGC, MAN2B2, SIK2, PTP4A2, ARF6, TMPRSS13, MINK1, HLA-E, TRIM38, BLVRB, NF1, PUSL1, COQ10B, TEX264, ALAS1, CIB1, CTRB2, WIPF2, ETHE1, SLC35A3,
FOXB1, TMEM127, IL10RB, CHCHD7, LOC100507670, IL1RAP, EMC3, LCN12, MIER1, LRP10, ITSN2, TNFRSF1A, TNFAIP8, NEK4, UGP2, MST1L, TAC4, SSU72, MROH1, DUSP22, LRRFIP2, ZFP36, DQX1, BECN1, SNCAIP,
DERL2, ALG6, PRKAR2A, ATG7, PITHD1, HPS1, SCAMP2, PCSK4, WIPI1, TDRD7, ATP1A1, MAP2K3, C4orf36, CCDC93, PRM2, HDAC1, ACAA1, YES1, KCTD4, ABHD5, PLEKHA3, UBE3B, TP53I13, RREB1, TXLNA,
SMG6, ATP11B, PKN2, RPUSD3, NEK11, LOC100506504, TRBV25-1, MED11, GPR108, RPRM, CCDC7, ZDHHC12, SYNGR2, CALCOCO2, ILRUN, UQCRC1, ADCK2, GALE, TSLIG3C, GALNT10, BCL6, NRDC, MKNK1, DTX2, RASSF7,
NMRK1, MIR22HG, MAN2A1, IRAK4, HSH2D, SLC35D1, NR6A1, NADSYN1, COXFA4L2, SNIP1, FICD, TWSG1, NOTCH2, TMEM248, EDEM2, LMLN, ANXA7, SHFL, POLDIP2, TRMT2B, PLA2G15, ATP6V1C1, STK40, TCIRG1, CDC50A,
UVRAG-DT, COLGALT1, MOB1A, CHRDL2, MTCP1, TBC1D10A, DEFB129, CASP9, SPCS1, LOC285740, TLCD1, MFN2, ARRDC1, RMC1, PIGK, MS4A3, SDHB, CCDC38, TRAPPC3, FLJ31356, NPLOC4, TMUB2, SLC17A5, MIGA1, PCDHB1,
SMURF1, RAPSN, IFNAR1, NECAP2, TMEM9B, HLA-F-AS1, SP100, GLTP, IRF1, LOC100506374, ADPRS, RDH10, NAGK, BIK, ZDHHC18, EIF3I, RETSAT, TMED2, IGLV4-3, MYL12B, TESK2, C6orf47, PI4K2B, MBL1P, PDXK,
AHCYL2, TBX19, MBD2, HECTD3, PSMD9, CD58, METTL6, SESN2, LDLRAP1, TRIM56, DDOST, ADIPOQ, FOLR2, PAWR, SLC9A8, ITPRID2, PIGB, ZFYVE19, KPNA6, TAP1, P4HB, ELF4, FUCA1, NEK7, SERPINB8,
RNF213, ANKRD65, EHD4, AHSA2P, LINC00320, BSDC1, ZBTB4, ARK2N, ELF1, STYX, SLC45A2, DDB2, MVP, DTX3L, GK5, CAMTA2, TMEM106C, DUSP3, MAPKAPK3, PGAP6, FPGT, WHAMM, MYO6
